# adenine phosphoribosyltransferase activity

Organism: Canis lupus familiaris
Source: Gene Ontology annotations
Aspect: molecular function
Evidence codes: IBA biological aspect of ancestor; IEA electronic annotation

Catalysis of the reaction: AMP + diphosphate = adenine + 5-phospho-alpha-D-ribose 1-diphosphate.

Genes annotated directly (1):
- APRT (adenine phosphoribosyltransferase): enables, IEA; IBA

Identifier: GO:0003999
Parent terms: is a purine phosphoribosyltransferase activity
